Organism: Rattus norvegicus
Source: Alliance of Genome Resources disease annotations
Evidence codes: IEA electronic annotation

Associated genes (19):
- Abo (ABO, alpha 1-3-N-acetylgalactosaminyltransferase and alpha 1-3-galactosyltransferase): implicated via orthology, IEA based on ABO (Hsa)
- Abo2 (histo-blood group ABO system transferase 2): implicated via orthology, IEA based on ABO (Hsa)
- Abo3 (histo-blood group ABO system transferase 3): implicated via orthology, IEA based on ABO (Hsa)
- Actr3 (actin related protein 3): marker via orthology, IEA based on ACTR3 (Hsa)
- Antxr1 (ANTXR cell adhesion molecule 1): marker via orthology, IEA based on ANTXR1 (Hsa)
- Birc3 (baculoviral IAP repeat-containing 3): marker via orthology, IEA based on BIRC3 (Hsa)
- Cfl1 (cofilin 1): marker via orthology, IEA based on CFL1 (Hsa)
- Clptm1l (CLPTM1-like): implicated via orthology, IEA based on CLPTM1L (Hsa)
- Gpx3 (glutathione peroxidase 3): marker via orthology, IEA based on GPX3 (Hsa)
- Il10 (interleukin 10): implicated via orthology, IEA based on IL10 (Hsa)
- Mir155 (microRNA 155): marker via orthology, IEA based on MIR155 (Hsa)
- Mtus1 (microtubule associated scaffold protein 1): marker via orthology, IEA based on MTUS1 (Hsa)
- Ptch1 (patched 1): marker via orthology, IEA based on PTCH1 (Hsa)
- Rac1 (Rac family small GTPase 1): marker via orthology, IEA based on RAC1 (Hsa)
- Tert (telomerase reverse transcriptase): implicated via orthology, IEA based on TERT (Hsa)
- Tgfa (transforming growth factor alpha): marker via orthology, IEA based on TGFA (Hsa)
- Tjp1 (tight junction protein 1): marker via orthology, IEA based on TJP1 (Hsa)
- Tymp (thymidine phosphorylase): marker via orthology, IEA based on TYMP (Hsa)
- Ubr5 (ubiquitin protein ligase E3 component n-recognin 5): implicated via orthology, IEA based on UBR5 (Hsa)

Further genes annotated to more specific terms (4):
- Cdk1 (cyclin-dependent kinase 1)
- Ace (angiotensin I converting enzyme)
- Ddr2 (discoidin domain receptor tyrosine kinase 2)
- Ifitm1 (interferon induced transmembrane protein 1)

Disease: gallbladder carcinoma
A gallbladder cancer that has material basis in abnormally proliferating cells derives from epithelial cells.
Identifier: DOID:4948
Synonyms: cancer of the gallbladder; carcinoma of gallbladder
Parent terms: is a carcinoma; is a gallbladder cancer
Child terms with annotated genes: gallbladder adenocarcinoma (4); adenosquamous gallbladder carcinoma (2)
